# nose development

Organism: Canis lupus familiaris
Source: Gene Ontology annotations
Aspect: biological process
Evidence codes: IEA electronic annotation

The process whose specific outcome is the progression of the nose over time, from its formation to the mature structure. The nose is the specialized structure of the face that serves as the organ of the sense of smell and as part of the respiratory system. Includes the nasi externus (external nose) and cavitas nasi (nasal cavity).

Genes annotated directly: involved in, IEA (4):
CHD7 ALDH1A3 MSX1 SMCHD1

Further genes annotated to more specific terms (2):
SIX4 STRA6

Identifier: GO:0043584
Synonyms: nasus development
Parent terms: is a sensory organ development; part of respiratory system development
Child terms with annotated genes: olfactory placode formation (1); nose morphogenesis (1)
